Disease: Sotos syndrome
Species: Rattus norvegicus
Database: Rat Genome Database disease ontology annotations
Description: A syndrome that occurs rarely and is characterized by excessive physical growth during the first 2 to 3 years of life and that has material basis in heterozygous mutation in the NSD1 gene or deletion in the chromosome region 5q35 that includes the NSD1 gene.
Identifier: DOID:0112103
Synonyms: cerebral gigantism; cerebral gigantisms; chromosome 5q35 deletion syndrome; NSD1-RELATED CONDITION; NSD1-RELATED DISORDERS; Soto's syndrome
Parent terms: is a autosomal dominant disease; is a chromosomal disease; is a syndrome; is a Multiple Abnormalities
Evidence codes: ISO sequence orthology

Genes annotated directly (1):
- Nsd1 (nuclear receptor binding SET domain protein 1): ISO from OMIM; ISO from ClinVar PMID:11896389; ISO from CTD PMID:12807965; 1 more
